SEMA4A human tf ARCHS4 coexpression
Homo sapiens, Enrichr library ARCHS4 TFs Coexp

Set type: genes whose expression correlates most with the named gene across public RNA-seq samples
Resource: http://amp.pharm.mssm.edu/archs4

Genes (299):
ABTB1, KLF13, SIGLEC1, EVI2B, IGLV2-14, HRH2, LST1, LILRB4, FGD3, HCLS1, CD300LB, NBEAL2, VSIR, CLEC7A, GRK6, GRK2, TNIP1, FERMT3, HLA-E, EFHD2, CTSS, MPEG1, PLEKHO2, BCL3, MYO1F,
TYMP, ARHGAP30, HLA-A, LITAF, IL6R, CD300C, R3HDM4, PPP1R9B, TNFRSF10C, SH3BP2, PILRA, GRB2, C5AR1, IFNGR2, RAC2, BCL6, MOB3A, LYN, PBXIP1, CLEC12A, ICAM3, TREM1, KCNAB2, FFAR2, LILRA1,
SYK, CTSZ, UNC93B1, CYTH4, MYO1G, SIPA1, KIAA0040, RELB, PRMT2IP, PPM1M, GPSM3, FPR3, C3AR1, PIK3R5, ARHGAP9, FAM157A, PROK2, SHKBP1, GLT1D1, VAV1, NCF1, DYSF, AQP9, LILRA2, ADA2,
LRRC25, CD68, CXCR1, SIGLEC10, PREX1, SLC43A2, SIRPB1, OGFR, CD163, CYTH1, CORO7, SLC46A2, ITGAM, TBXAS1, TLR8, NOD2, HLA-C, ITGB2, MGAT1, NCKAP1L, RHOG, ADCY7, MCL1, SLC11A1, DOCK2,
TXNDC5, LILRB3, SECTM1, MX2, NCF4, TNFRSF1B, BST1, NLRC4, WIPF1, C19orf38, PPP1R18, CD53, LCP2, CHST15, ARHGAP45, CD4, PSAP, VASP, IRF5, MMP25, HK3, PTAFR, PARVG, RIN3, AOAH,
RARA, LILRB1, STAB1, ZBTB7B, RNASET2, GNAI2, PRKCD, CEBPB, CCR3, LILRB2, CLEC4E, ADAM8, ADGRE3, FCER1G, RAPGEF1, STAT6, NCF2, LSP1, AKNA, RASSF2, RASGRP4, CDC42SE1, PSTPIP1, ADGRE1, SELPLG,
NPL, ABCA7, PLCB2, TRIM25, CFP, APBB1IP, TRPM2, AC018755.18, IGLV2-11, ELL, CHMP4B, RNF166, FPR2, LILRA6, SLC12A9, ZNF710, TYROBP, IL10RA, CSK, TYK2, FMNL1, LCP1, PLEKHO1, ARHGAP4, EHBP1L1,
ADGRE5, RNPEPL1, ITGAX, SBNO2, OSCAR, STX11, RASSF5, IGLC1, CMKLR1, P2RY13, ITGB7, NADK, OAZ1, TXNDC11, CHST11, CD86, XPO6, SASH3, SLC15A3, IRF7, CSF2RB, THEMIS2, VNN2, ARAP1, JAML,
COTL1, RELT, CYBB, CCR5, SNAI3, MNDA, FCGR3B, MYD88, ATG16L2, NINJ1, ARHGAP25, CCDC88B, GMIP, FCGR3A, HLA-B, KDM6B, TLR2, RNF19B, ARHGAP27, MAN2B1, PIK3CD, SIRPA, ALOX5, ATP2A3, TLR4,
RGS14, MXD1, GIMAP8, KCNQ1, FPR1, SAMHD1, LRCH4, GRN, PTPRJ, TRAPPC14, PTK2B, IL17RA, NRROS, TFEB, STK40, APOBEC3A, CEACAM3, SIRPB2, CD14, CSF1R, TCIRG1, FCGR2B, WAS, LGALS9, NCF1B,
ERN1, CXCR2, CORO1A, ADGRG3, AP5B1, SH3BP1, RGS19, CYBA, ARHGEF2, IFI30, TGFB1, DOK3, DPEP2, CCR1, TLR1, MYO9B, LAPTM5, FGR, PTPN6, EMILIN2, TNFRSF14, NFAM1, TNFAIP2, HCK, SMAP2,
ADGRE2, PLBD1, DEF6, ZDHHC18, IGLL5, SIGLEC14, PSD4, PARP10, RPS6KA1, ARRB2, NFKB2, SIGLEC9, ZYX, NCF1C, NAGK, TNFSF13, STXBP2, FCGRT, MEFV, PLXNC1, YPEL3, PIK3AP1, SIGLEC5, CYBC1
